dimethyl phthalate
Homo sapiens, Harmonizome dataset CTD Gene-Chemical Interactions

A 2-hydroxyisophthalic acid that has formula C10H10O4. (Chemical Entities of Biological Interest Ontology, CHEBI_4609)

Link: http://ctdbase.org/detail.go?type=chem&acc=C024629
Set type: chemical
Association: gene-chemical associations by manual literature curation
Measurement: association by literature curation

Genes (7):
RXRG, AR, RXRA, PPARA, RXRB, PPARG, AFP
